ZNF490 (zinc finger protein 490)
Homo sapiens, ChEA3 tissue library, adipose

Content: genes co-expressed with the factor in samples of this tissue

Co-expressed genes (300):
EYA3, RP11-10O17.1, ZNF583, TSPAN10, CFAP251, ZNF774, OPRD1, SLC27A5, KIF6, DPY19L2P2, FAM227A, SPIRE2, ZNF554, MCF2L2, CFAP92, TEX9, BCAS4, CA5A, RP11-286N22.8, SLC28A2, CDKL5, SLC35E3, MRPS17P1, PGM5P2, CTD-2521M24.4,
HELB, NBPF9, RASEF, ZNF674, MYT1L, CYP4F8, SLC26A8, SRGAP3, WFDC1, IYD, ANKRD36BP2, LYPD5, SVOP, SH2D3A, RP11-153M7.3, AC156455.2, ACBD7, ZNF713, CTD-2311M21.2, PCDHGA6, ZNF665, LRAT, OR7D2, UTS2B, ZNF283,
TBC1D32, MORN3, CYP3A5, FRK, OLA1P3, ATP9B, RPAP2, MIPOL1, SLC44A3-AS1, NEDD4, NOS1, SPIB, FSIP2, C2CD3, AL023806.1, KIAA1328, KPNA5, ASTN2, SULT1B1, ADAMTSL3, KCNJ6, CACNG8, FGGY, TMEM45A, IRGQ,
GPR82, DCDC1, ZNF556, ATXN3, ZNF891, XYLB, CFAP74, HTN1, RP11-586D19.1, ZNF562, C2orf81, RP5-1063M23.3, LRRC74B, RP11-849H4.2, FAM228B, SFT2D2, FBXL18, ZNF714, TBC1D8B, MOBP, UNC80, RP5-1000K24.2, KCNA7, CHST12, ATP10B,
BLOC1S6, RP11-58E21.1, FTO, CTCFL, CFAP54, ADGRF1, NCMAP, GYG2P1, PDE6A, ASB3, TCF23, MORC4, RP11-526A4.1, NIBAN3, PTGES3L, RNFT2, RP11-231P20.2, CRX, LRP2BP, SHISA9, ADGRD2, XPNPEP3, MDS2, VPS13B, PSG2,
TMEM212, CYSLTR1, HAMP, DLEU1, PCDHA9, ALG11, ALOX12P2, LIN28A, RPS6KA5, PCDH11Y, KIAA2012, AC016712.1, ZNF791, PCDH11X, ZNF793, TNFRSF9, LRRC57, RDH16, ATP6V0A2, FAR2P1, AFG2A, TLCD3B, PDE4C, AC110926.4, CNKSR3,
FBXL20, HMGB1P39, SFTPB, GSG1, C4BPB, GADL1, SLC6A20, SKINT1L, USP8, ANKRD62, LRRK1, C4orf36, ORC4, CYB5R5, ANXA13, ZKSCAN3, SLC60A2, SPINK9, GNG4, IQANK1, PRR19, DAND5, OPHN1, C5AR2, MAST1,
NOPCHAP1, ORC6, PATE4, PACRGL, ZNF670-ZNF695, KLHL33, STRC, SULT2A1, RHBG, MYOM3, PEX26, SLC19A4P, GMEB1, HAP1, KIR3DX1, P2RX5-TAX1BP3, ZC3H11D, ZNF519, KYNU, CFAP97D1, TMEM182, ZNF273, FUT2, PXYLP1, PPP5D1P,
STK33, ZNF765, MAB21L3, LINC02898, NMNAT1, AC007040.11, CATSPERG, HTN3, ADCY2, MAS1, RSPH10B2, CCDC125, NPAP1, ZNF470, B3GALT5, C12orf76, ZNF716, ZBTB8A, WDPCP, MTRFR, RP11-169L17.3, SLC13A5, HRG, MTO1, C12orf60,
IDO2, RPH3A, ZNF321P, ABHD12B, CCDC122, MTCO1P1, CHRNB4, AP005901.1, NR1I3, ZNF483, ANKRD20A19P, DNAI4, ZNF382, TRMT9B, CCDC27, ANKLE1, GCNT3, PLEKHD1, GSTO2, HYDIN, RP11-624J6.2, AC008072.1, HHLA1, CCDC150, PCSK5,
CEACAM22P, MBD5, DNAAF4, ZNF365, RP11-455G16.1, HSD17B2, GABRP, CYP20A1, RPL39L, POU2AF1, TFPI, PABIR3, EFCAB12, LRRD1, ZFP42, ZSCAN22, DNM1P51, TERB1, MROH7, ADGRV1, SPC25, L2HGDH, PRSS27, CASP14, ZNF567,
BCL2L15, IGHVII-30-43, TDRD12, RP11-124L9.2, REXO1L1P, HYKK, PCDHGA8, FUT3, TNR, KLK10, SLC52A1, ZNF620, AC111200.2, DENND2C, INTU, FIRRM, DFFB, ZNF660, RP1L1, ARL10, CTB-134H23.3, HYPK, IZUMO2, GABRB2, FAM241A
